# Leber congenital amaurosis 3

Organism: Mus musculus
Source: Alliance of Genome Resources disease annotations
Evidence codes: IEA electronic annotation; TAS traceable author statement

A Leber congenital amaurosis that has material basis in mutation in the SPATA7 gene on chromosome 14q31.

Associated genes (1):
- Spata7 (spermatogenesis associated 7): implicated, TAS PMID:29100828; TAS (Spata7<tm1Mrd>) PMID:25398945 | implicated via orthology, IEA based on SPATA7 (Hsa)

Identifier: DOID:0110331
Synonyms: amaurosis congenita of Leber, 3; LCA3; Leber Congenital Amaurosis Type 3; SPATA7-RELATED CONDITION
Parent terms: is a monogenic disease; is a retinitis pigmentosa; is a Leber congenital amaurosis
